# autosomal dominant distal hereditary motor neuronopathy 2

Organism: Homo sapiens
Source: DISEASES (Jensen lab), knowledge channel; confidence from 1 to 5

An autosomal dominant distal hereditary motor neuronopathy that is characterized by onset of slowly progressive distal limb weakness and atrophy with onset between 15 to 25 years of age and that has material basis in heterozygous mutation in the gene encoding heat-shock 22-kD protein-8 (HSPB8) on chromosome 12q24.

Genes annotated directly: confidence 5, MedlinePlus (4):
FBXO38 HSPB1 HSPB3 HSPB8

Identifier: DOID:0111206
Synonyms: autosomal dominant adult spinal muscular atrophy IIA; Charcot-Marie-Tooth disease, spinal, IIA; DHMN2A; distal hereditary motor neuronopathy type 2; distal hereditary motor neuronopathy type 2A; distal hereditary motor neuronopathy, type IIA
Parent terms: is a Charcot-Marie-Tooth disease type 2; is a autosomal dominant distal hereditary motor neuronopathy
